# holoprosencephaly 2

Organism: Xenopus laevis
Source: Alliance of Genome Resources disease annotations
Evidence codes: IEA electronic annotation

A holoprosencephaly that has material basis in mutation in the homeobox-containing SIX3 gene on chromosome 2p21.

Associated genes (2):
- six3.S (SIX homeobox 3 S homeolog): implicated via orthology, IEA based on SIX3 (Hsa)
- six3.L (SIX homeobox 3 L homeolog): implicated via orthology, IEA based on SIX3 (Hsa)

Identifier: DOID:0110872
Synonyms: HPE2
Parent terms: is a autosomal dominant disease; is a holoprosencephaly
